ficolin-1-rich granule membrane
Homo sapiens, miEAA, miRPathDB GO Cellular component mature

microRNAs (1):
hsa-miR-146a-5p
